Organism: Homo sapiens
Source: Enrichr library Rummagene signatures
Set type: gene sets mined from supplementary tables of open-access papers
Resource: https://rummagene.com/

Labelled up (303):
AADAT, AASDHPPT, ACTR3, ADAM10, ADGRF5, ADNP, AGL, AHNAK2, AKAP11, AKTIP, ALPK2, AMT, ANKRD49, ANKRD50, ANXA8, ANXA8L1, AP4E1, APOE, APPL2, ARL14EP, ASAP2, ATP6V1C1, ATP9A, B3GALNT1, BAG5,
BAMBI, BAZ2B, BLOC1S6, BMP7, BMPR2, BTAF1, BTBD1, CA2, CAP1, CAPN7, CAPRIN2, CASP14, CATSPER2, CAV1, CBLB, CCBE1, CCDC174, CCDC191, CCDC50, CCDC92, CD36, CDH1, CDH2, CDR2L, CEP19,
CEP63, CFAP74, CHURC1, CILK1, CMKLR2, CMTM6, CMTR2, COL17A1, COL4A5, COL5A1, COL7A1, COX20, CREB3L2, CRIP2, CROT, CRYAB, CTNNB1, CTPS2, CTSL, CTSV, CWC15, CYTH1, CYTH2, DCBLD2, DCLRE1C,
DCN, DECR1, DKK3, DNAJC15, DPY19L1, DPYD, DPYSL3, DST, DUS4L, ECHDC2, EDN1, EFEMP1, EFHD1, EID2B, ENC1, ENDOD1, EPM2AIP1, EXO5, EXOC1, FAM13B, FARSB, FAT1, FHIP2A, FIBCD1, FNBP1L,
FSTL1, FYTTD1, GALNT11, GAS1, GK5, GNPTAB, GOLIM4, GOLT1B, GORAB, GPATCH2, GRAMD2B, GUCY1A1, HACD2, HEXB, HNRNPA2B1, HNRNPH3, HNRNPU, ICA1, IRX3, ITFG1, ITGB6, IVNS1ABP, KANK4, KCNK12, KIDINS220,
KLHL12, KLHL9, KRABD5, KRT17, KRT6A, KRT6B, KRT6C, LAMA3, LARP7, LFNG, LMBR1, LOX, LTBP2, LUZP1, LZTFL1, MAN2A1, MAP1B, MAP1LC3B, MAP1LC3B2, MEOX1, MFAP5, MFGE8, MFSD6, MGP, MIGA1,
MKX, MMGT1, MMUT, MRFAP1, MRFAP1L1, MSLN, MTMR9, MXD4, N4BP2, NAB1, NEK7, NINJ2, NNT, NR2E3, NRDC, NUAK1, NUBPL, ORC3, PALLD, PAPSS1, PARVA, PBX3, PCDH18, PCMTD2, PDCD6IP,
PDE7A, PDGFC, PDLIM1, PERP, PIK3R2, PILRB, PIP4K2B, PKD2, PLAU, PLEKHF2, PMEPA1, PON2, PPM1A, PPP1R14C, PPP1R21, PPP1R3C, PRAG1, PRICKLE1, PRSS23, PRUNE2, PTER, PTPRK, PTPRR, RASSF2, RBM33,
RBM5, RBM6, RDH14, RDX, RECQL, REEP3, RIMOC1, RIMS2, RNF13, RNF182, ROCK2, RRAGB, SEMA3E, SEPTIN11, SERTAD4, SETMAR, SFR1, SH3D19, SH3PXD2A, SHTN1, SLC29A4, SLC30A5, SLC39A10, SLCO2A1, SLK,
SMARCA2, SMIM19, SMN1, SMN2, SMYD2, SNAI2, SPARC, SPARCL1, SPECC1L, SPTBN1, SPTLC1, SRSF5, STXBP6, SULT1A1, SULT1A2, SULT1A3, SULT1A4, SYAP1, SYNC, TAGLN, TCEAL8, TCF4, TDP1, TEX2, TEX9,
TFAP2C, TGFBI, TGOLN2, THBS1, TLE4, TM7SF3, TMEM267, TMEM64, TMOD3, TNC, TNFRSF19, TP63, TRAF5, TRAK2, TRIL, TRIM13, TSC22D1, TSPAN9, TTC14, TTLL3, TTPAL, TUBB2A, TUBB2B, TUBB3, UBP1,
UGGT2, UPF3A, USP14, USP49, VCL, VIM, VPS36, VTCN1, WASHC3, WNK1, XPC, XPR1, YAP1, YRDC, YWHAQ, ZC2HC1A, ZKSCAN1, ZNF124, ZNF136, ZNF25, ZNF260, ZNF322, ZNF483, ZNF512, ZNF557,
ZNF558, ZNF670, ZNF786

Set: PMC3806867-pone.0077232.s004.xlsx-VENNTURE Gene List UP-5
Study: PMC3806867
